Set: Colon CCK-81 PDB:200071 CCK-81 CRC65
Species: Homo sapiens
Database: Enrichr library ProteomicsDB 2020
Set type: proteins with high abundance in a cell line or tissue by mass spectrometry
Resource: https://www.proteomicsdb.org/

Genes (454):
ABHD14B, ABHD6, ABI1, ABL2, ABRACL, ACAA2, ACAD11, ACOX1, ACP6, ACSF2, ACSL5, ACSS2, ACY1, ADCK1, ADSS1, AEBP2, AGAP1, AGMAT, AHDC1, AKR7A2, AKR7A3, ALDH18A1, ALDH1A2, ALDOC, ALKBH3,
AMACR, ANKRD16, ANKS4B, AP1AR, AP3S1, ARFGEF3, ARFIP1, ARHGAP32, ARHGAP39, ARHGAP8, ARHGEF10L, ARHGEF35, ARHGEF40, ARL15, ARSL, ATG13, ATG5, AUH, AXIN1, BARD1, BCAP31, BCOR, BNIP3, BPHL, BRAF,
BRI3BP, BRMS1, C1GALT1C1, CADPS, CAMSAP3, CASZ1, CAT, CBFA2T2, CBR1, CCDC28A, CCDC85C, CD9, CDC42BPA, CDH17, CDK16, CEP76, CES2, CHCHD10, CHCHD4, CHMP4C, CHPT1, CINP, CLDN4, CLTA, CMPK1,
CMTM4, CNNM4, CNPY2, COA5, COX17, COXFA4L3, CRADD, CRTC1, CRTC2, CRYL1, CTNNBIP1, CWC25, CXADR, CYB5A, CYP20A1, DBR1, DDAH1, DDC, DDT, DECR2, DEPTOR, DGAT1, DHRS11, DHRS4, DHX32,
DHX34, DIP2A, DNAJA2, DNAJC25, DPEP1, DTD2, DYNC1I1, DYNC1I2, EBAG9, ECH1, ECHDC1, EEIG2, EI24, EIF1AX, EIF4EBP2, EIF5, EMD, ENTPD6, EPCAM, EPHA1, EPHB2, EPHX2, ERH, ERLIN1, ESRRA,
ETHE1, FAAH, FAAP100, FABP1, FABP5, FASTKD2, FAU, FBXL8, FCER1G, FEZ2, FKBPL, FNTB, FUCA2, FXYD3, GALE, GALM, GAN, GET1, GGCT, GGNBP2, GIPC2, GLCE, GLOD4, GMPR2, GNG10,
GNPTAB, GOLGA5, GOLIM4, GOLM1, GOT1, GPA33, GPATCH2, GPD1L, GPI, GRAMD4, GRHL2, GSKIP, GSR, GSTK1, GTF2IRD1, GTPBP6, HAAO, HDAC8, HDDC2, HDHD3, HEBP2, HECA, HEPH, HINT1, HINT3,
HMGB1, HMGB3, HMGCS2, HNMT, HOOK1, HOOK2, HSPE1, ICA1, IDH1, IFNGR1, IFT46, IFT57, IFT74, IFT81, IMPACT, IRF2BP2, ITGB6, ITGB8, IVD, JAG1, KBTBD11, KDM1B, KDM4A, KDM5C, KDM6A,
KHK, KIAA1191, KIAA1586, KIAA1671, KLF5, KPNA3, LARP6, LASP1, LATS1, LBR, LENG9, LGALS3, LGALS4, LIAS, LIN37, LLGL2, LONP2, LPCAT2, LPIN2, LRPPRC, LSR, LYST, LZTFL1, MAF1, MANBAL,
MAOA, MAP3K6, MAP7, MAPK13, MARCKSL1, MARS2, MARVELD3, MAT2B, MBD4, MBOAT1, MBOAT7, MBTPS1, MCAT, MED16, MED21, MELK, MICALL2, MINPP1, MKRN1, MLKL, MLXIP, MRPL4, MRPL42, MTFMT, MYCBP,
MYH14, MYO1A, MYO1D, MYO5B, MZT2B, NARF, NCAPH2, NCOA7, NDEL1, NDRG1, NDRG2, NEO1, NGRN, NHSL3, NMNAT1, NQO1, NR2C2AP, NUDT19, OSTC, P4HA1, PACS2, PANK1, PAPSS2, PBLD, PCBD1,
PCK1, PCSK9, PDCD5, PDE3B, PDIA5, PDXDC1, PDZD8, PEBP1, PEX26, PEX6, PGRMC2, PHF21A, PHYH, PIAS1, PIBF1, PICK1, PIGG, PIR, PKIB, PLEKHA6, PLEKHG4, PLIN2, PLOD2, PLXNA2, PM20D2,
PNP, PNPO, POLI, POLL, PPP1R14C, PPP1R1B, PPTC7, PRDX2, PRR15, PRR15L, PSMC6, PTBP3, PTER, PTGES3, PTPRK, PXMP2, PYGL, QTRT1, R3HCC1L, RAB20, RAB3IP, RAD51AP1, RAD54L2, RAVER2, RBM47,
REEP6, REPIN1, REPS2, REST, RGL2, RNF10, RNPEP, RPAIN, RPAP2, RPL26, RPL32, RPL6, RPL8, RPS27L, RPTOR, SAP30L, SARAF, SCLY, SCML2, SDC1, SELENBP1, SERINC3, SERINC5, SETD5, SF3B5,
SHTN1, SIAE, SIX5, SLC12A2, SLC16A3, SLC20A2, SLC25A36, SLC30A5, SLC30A6, SLC35B3, SLIRP, SMAD1, SMYD2, SNX14, SNX7, SOD1, SORBS1, SORD, SP2, SPG21, SPICE1, SPR, SREBF2, SRI, ST7,
STARD13, STBD1, STEAP3, STX3, SUOX, TAF7, TBC1D4, TCEA3, TDP2, THAP11, TJP3, TLE1, TMBIM6, TMCO6, TMED5, TMEM120A, TMEM128, TMEM161A, TMEM161B, TMEM184C, TMEM41B, TMEM68, TMSB4X, TMT1B, TNRC18,
TNRC6C, TOM1L1, TOMM34, TP53I11, TPCN1, TPI1, TRERF1, TRIAP1, TRIM2, TRMT11, TRMT13, TRPM4, TSEN2, TSEN54, TSLIG3C, TSPAN8, TST, TSTD1, TTC38, TTC4, TWF1, TXN, TXNDC12, TXNDC17, TYSND1,
TYW5, UBE2A, UBR3, UGT1A6, UXS1, VGLL4, VMA21, VMP1, VPS13D, WASH6P, WDR45B, WIPF2, WRNIP1, XYLB, YBX2, YY1AP1, ZBTB2, ZBTB7B, ZDHHC13, ZDHHC6, ZFP36L2, ZKSCAN1, ZNF146, ZNF292, ZNF511,
ZNF629, ZNF644, ZNF703, ZNF770
